# GABAergic amacrine cells, Eye

Organism: Homo sapiens
Source: ScType database
Tissue: Eye

Expressed markers (28):
C1QL2, CALB2, FRMPD2, FUT4, GAD1, GAD2, GJD2, GNAS, GRM3, ISL1, KCNA4, KCNMA1, MIP, NEUROG2, NR4A2, PAX6, PCP4, POU6F2, PROX1, PVALB, RELN, SEMA3D, STX1A, TFAP2A, THY1,
TJP2, VIP, ZEB2
